# flotillin complex

Organism: Macaca mulatta
Source: Gene Ontology annotations
Aspect: cellular component
Evidence codes: IBA biological aspect of ancestor; IEA electronic annotation

A protein complex that contains flotillin-1 and flotillin-2, and may contain associated proteins. Flotillins associate into membrane microdomains resembling caveolae.

Genes annotated directly (3):
- CDH1 (cadherin 1): part of, IBA; IEA
- FLOT1 (flotillin 1): part of, IEA; IBA
- LOC716527: part of, IBA; IEA

Genes annotated directly: part of, IEA (6):
CTNNB1 CBL CORO1C SLC6A3 CTNNA1 FLOT2

Identifier: GO:0016600
Parent terms: is a plasma membrane protein complex; part of caveola
